ZNF660 (zinc finger protein 660)
Homo sapiens, ChEA3, GTEx co-expression library

Content: the 300 genes whose expression follows the factor's most closely across GTEx samples

Co-expressed genes (300):
ZNF512, ZBED8, ZSCAN26, TMSB15B, TRPC1, ZNF665, ZNF175, ZFP37, TAS2R14, CEP120, ARMCX4, ZNF781, ZNF347, HNRNPA1L2, ZNF337, ZFP82, ZNF594, ZNF559, GPALPP1, SPIN3, LRCH3, LINC02102, ZNF454, ZRANB2, BICD1,
ZNF790-AS1, HDX, ZSCAN12, U2SURP, USP51, ZNF528, ATP8B2, RFXAP, ZNF585B, CEP290, KIAA1614, ZNF37A, ZNF471, EML5, CPSF6, CROCCP3, KMT2A, UBE2I, ZNF568, ZNF286A, KLF3-AS1, PAXIP1-AS2, ZNF793, INPP5B, GFOD3P,
HECTD2, ZNF549, ZNF37BP, ZNF248, PHC1, PCDHB18P, POGZ, ZSCAN23, GNPDA2, RBFOX2, ZEB1-AS1, TNRC6A, ZNF354C, ZNF135, CPLANE1, CEP295, ZNF493, WDR19, SGCE, TYW3, ZNF491, ZNF527, ZFP28, PSIP1, ZBTB26,
GPRASP1, DTX3, MAP3K12, DMTF1, PGBD1, ZKSCAN7, AKT3, P3H3, SENP6, TERF1, ZNF780B, TMEM8B, LINC02021, ZNF334, BBS1, TIGD7, ZNF532, ZFP30, ATF2, NSD3, ZDBF2, KPNA5, SEPTIN7P2, ZFP2, TRIM52,
ZNF286B, SENP7, ZNF441, ZNF582, ZNF785, MECP2, TIA1, TRAF3IP2-AS1, LRCH2, UBAC2, LATS1, TCEAL1, CCDC66, TRMT11, ZNF83, BCL9, KIAA1586, MPHOSPH8, RTL5, FAM218A, TRIO, ZNF727, VPS13C, SEC24B-AS1, ZNF214,
PHF2, MIR4453HG, FKBP7, SLC25A27, ZNF280D, BBS7, FAM66C, IFT81, MBD5, TRDMT1, NPR2, C2CD5, ZDHHC17, ZNF585A, PNISR, ZNF614, ZNF615, KLHDC1, ZNF177, FGFR1, WDR35, POT1, RSF1, LINC01772, ZNF596,
SEC22C, CHP1, ZNF461, PCDHA2, ADAMTS9-AS2, NEK9, AGO3, SLC26A10P, LINC02449, PCDHB15, ZNF484, NFATC4, ZNF235, ZSCAN30, PABPC5, DUBR, ZKSCAN8, MIB1, PCDHGA6, PINLYP, PCDHA3, ZNF251, TAS2R19, EPC2, ZNF34,
ATN1, TRMT10B, EPM2AIP1, ZNF529, DROSHA, ZNF625, ZNF483, ZNF626, KHDRBS1, KIDINS220, ANKRD6, BLTP1, ZNF519, ZNF566, ARMCX2, MRGPRF-AS1, PRIMPOL, SSBP2, ZNF136, MIR100HG, PCDHB12, TMEM63B, ZNF445, CCR10, ZNF439,
TSHZ3, IPO9, ZNF599, ZBTB4, ICA1L, PHIP, PCDHB9, ZNF333, ZDHHC15, ARHGEF25, ZFPM2, LINC01359, HCG11, BAZ1B, PCNP, KRABD4, CNTLN, TMEM134, HNRNPH3, GPR173, ZNF583, MTRNR2L4, USP27X-DT, ZNF540, ATRX,
ZC4H2, VAMP8, ZC3H12B, RNASEH2C, IRAK1BP1, PCDHGA5, USP45, ZFTA, PRELID3A, CCDC82, MAGED2, CFAP418, LTBP3, NKAPP1, SUPT7L, LUC7L3, SARM1, TCEAL4, TTC14, BPTF, ZNF500, RUNX1T1, PPIP5K2, ZNF14, PRDM5,
ZNF320, TRANK1, PCDHB10, ANKRD36, ZNF620, NR2F2-AS1, SYTL4, POLK, ZNF496, CEP44, GABPB2, FOXL2NB, SPACA6, MAGI2-AS3, ERCC6L2, MATCAP1, ZNF300, PHF19, ZNF767P, HNRNPA1, SNCAIP, PLXNA3, ZNF638, NINL, ZNF132,
NDFIP2, ZNF470, TTC28, LYPLA2, ARHGEF17, FUBP1, TNRC6C, FOXL2, CBLC, ZNF140, RBMX, ZBTB7B, MANEA-DT, MAPK13, KCTD7, ZNF221, CASP8AP2, LINC02145, TBCK, TASOR, RTEL1, ICE2, ZNF618, ANKRD36B, CLHC1
